mitochondrial membrane fission
Mus musculus, Gene Ontology annotations

A process that is carried out at the cellular level which results in the separation of a single continuous mitochondrial membrane into two membranes and contributes to mitochondrial fission.

Identifier: GO:0090149
Synonyms: membrane fission involved in mitochondrial fission; mitochondrial membrane scission
Parent terms: is a membrane fission; part of mitochondrial fission
Aspect: biological process
Evidence codes: IEA electronic annotation; ISO sequence orthology

Genes annotated directly (2):
- Dnm1l (dynamin 1-like): involved in, IEA; ISO
- Slc25a46 (solute carrier family 25, member 46): involved in, IEA
